microvillus organization
Xenopus tropicalis, Gene Ontology annotations

A process that is carried out at the cellular level which results in the assembly, arrangement of constituent parts, or disassembly of a microvillus, a thin cylindrical membrane-covered projection on the surface of a cell.

Identifier: GO:0032528
Synonyms: microvillus organisation
Parent terms: is a plasma membrane bounded cell projection organization
Aspect: biological process
Evidence codes: IBA biological aspect of ancestor

Genes annotated directly (3):
- prom1 (prominin 1): involved in, IBA
- prom3 (prominin 3): involved in, IBA
- prom2 (prominin 2): involved in, IBA
